Organism: Mus musculus
Source: CellMarker 2.0
Tissue: Pancreatic islet
Condition: normal

Marker genes (1):
- Krt19 (keratin 19): experiment (PMID 34500108)

Cell type: Ductal cell, Pancreatic islet
Cell Ontology: CL:0002079
Papers: Vertical sleeve gastrectomy triggers fast β-cell recovery upon overt diabetes. Molecular metabolism 2021 (PMID 34500108)
